Gene list: DG(18:3n6/0:0/22:5n3)
Species: Homo sapiens
Database: Harmonizome dataset HMDB Metabolites of Enzymes
Link: http://www.hmdb.ca/metabolites/HMDB56307
Set type: metabolite
Association: protein-metabolite associations by manual literature curation
Measurement: association by literature curation

Genes (108):
- AGK (acylglycerol kinase)
- AKAP13 (A-kinase anchoring protein 13)
- ARAF (A-Raf proto-oncogene, serine/threonine kinase)
- ARHGAP29 (Rho GTPase activating protein 29)
- ARHGAP45 (Rho GTPase activating protein 45)
- ARHGEF2 (Rho/Rac guanine nucleotide exchange factor 2)
- ARHGEF28 (Rho guanine nucleotide exchange factor 28)
- AWAT1 (acyl-CoA wax alcohol acyltransferase 1)
- AWAT2 (acyl-CoA wax alcohol acyltransferase 2)
- BRAF (B-Raf proto-oncogene, serine/threonine kinase)
- CDC42BPA (CDC42 binding protein kinase alpha)
- CDC42BPB (CDC42 binding protein kinase beta)
- CDC42BPG (CDC42 binding protein kinase gamma)
- CDIPT (CDP-diacylglycerol--inositol 3-phosphatidyltransferase)
- CDS1 (CDP-diacylglycerol synthase 1)
- CDS2 (CDP-diacylglycerol synthase 2)
- CEL (carboxyl ester lipase)
- CHPT1 (choline phosphotransferase 1)
- CIT (citron rho-interacting serine/threonine kinase)
- DAGLA (diacylglycerol lipase alpha)
- DAGLB (diacylglycerol lipase beta)
- DEF8 (differentially expressed in FDCP 8 homolog)
- DGAT1 (diacylglycerol O-acyltransferase 1)
- DGAT2 (diacylglycerol O-acyltransferase 2)
- DGAT2L6 (diacylglycerol O-acyltransferase 2 like 6)
- DGKA (diacylglycerol kinase alpha)
- DGKB (diacylglycerol kinase beta)
- DGKD (diacylglycerol kinase delta)
- DGKE (diacylglycerol kinase epsilon)
- DGKG (diacylglycerol kinase gamma)
- DGKH (diacylglycerol kinase eta)
- DGKI (diacylglycerol kinase iota)
- DGKK (diacylglycerol kinase kappa)
- DGKQ (diacylglycerol kinase theta)
- GAL3ST1 (galactose-3-O-sulfotransferase 1)
- GMIP (GEM interacting protein)
- KSR1 (kinase suppressor of ras 1)
- KSR2 (kinase suppressor of ras 2)
- LIPC (lipase C, hepatic type)
- LIPE (lipase E, hormone sensitive type)
- LIPF (lipase F, gastric type)
- LIPG (lipase G, endothelial type)
- LPL (lipoprotein lipase)
- MOGAT1 (monoacylglycerol O-acyltransferase 1)
- MOGAT2 (monoacylglycerol O-acyltransferase 2)
- MOGAT3 (monoacylglycerol O-acyltransferase 3)
- MYO9B (myosin IXB)
- PCYT1A (phosphate cytidylyltransferase 1A, choline)
- PGS1 (phosphatidylglycerophosphate synthase 1)
- PITPNM1 (phosphatidylinositol transfer protein membrane associated 1)
- PLCB1 (phospholipase C beta 1)
- PLCB2 (phospholipase C beta 2)
- PLCB3 (phospholipase C beta 3)
- PLCB4 (phospholipase C beta 4)
- PLCD1 (phospholipase C delta 1)
- PLCD3 (phospholipase C delta 3)
- PLCD4 (phospholipase C delta 4)
- PLCE1 (phospholipase C epsilon 1)
- PLCG1 (phospholipase C gamma 1)
- PLCG2 (phospholipase C gamma 2)
- PLCH1 (phospholipase C eta 1)
- PLCH2 (phospholipase C eta 2)
- PLCZ1 (phospholipase C zeta 1)
- PLEKHM1 (pleckstrin homology and RUN domain containing M1)
- PLEKHM3 (pleckstrin homology domain containing M3)
- PLPP1 (phospholipid phosphatase 1)
- PLPP2 (phospholipid phosphatase 2)
- PLPP3 (phospholipid phosphatase 3)
- PNLIP (pancreatic lipase)
- PNLIPRP1 (pancreatic lipase related protein 1)
- PNLIPRP2 (pancreatic lipase related protein 2 (gene/pseudogene))
- PNLIPRP3 (pancreatic lipase related protein 3)
- PNPLA2 (patatin like domain 2, triacylglycerol lipase)
- PNPLA3 (patatin like domain 3, 1-acylglycerol-3-phosphate O-acyltransferase)
- PNPLA4 (patatin like domain 4, phospholipase and triacylglycerol lipase)
- PRKCA (protein kinase C alpha)
- PRKCB (protein kinase C beta)
- PRKCD (protein kinase C delta)
- PRKCE (protein kinase C epsilon)
- PRKCG (protein kinase C gamma)
- PRKCH (protein kinase C eta)
- PRKCI (protein kinase C iota)
- PRKCQ (protein kinase C theta)
- PRKCZ (protein kinase C zeta)
- PRKD1 (protein kinase D1)
- PRKD2 (protein kinase D2)
- PRKD3 (protein kinase D3)
- RAF1 (Raf-1 proto-oncogene, serine/threonine kinase)
- RAPGEF2 (Rap guanine nucleotide exchange factor 2)
- RASGRP1 (RAS guanyl releasing protein 1)
- RASGRP2 (RAS guanyl releasing protein 2)
- RASGRP4 (RAS guanyl releasing protein 4)
- RASSF1 (Ras association domain family member 1)
- ROCK1 (Rho associated coiled-coil containing protein kinase 1)
- ROCK2 (Rho associated coiled-coil containing protein kinase 2)
- SGMS1 (sphingomyelin synthase 1)
- SGMS2 (sphingomyelin synthase 2)
- SLC27A1 (solute carrier family 27 member 1)
- STAC3 (SH3 and cysteine rich domain 3)
- TNS2 (tensin 2)
- TRPC3 (transient receptor potential cation channel subfamily C member 3)
- TRPC6 (transient receptor potential cation channel subfamily C member 6)
- TRPC7 (transient receptor potential cation channel subfamily C member 7)
- UNC13A (unc-13 homolog A)
- UNC13B (unc-13 homolog B)
- UNC13C (unc-13 homolog C)
- VAV2 (vav guanine nucleotide exchange factor 2)
- VAV3 (vav guanine nucleotide exchange factor 3)
